microRNA set: ATL3
Species: Homo sapiens
Database: miEAA, miRTarBase mature

microRNAs (72):
hsa-miR-1-3p, hsa-miR-106a-5p, hsa-miR-106b-5p, hsa-miR-1237-3p, hsa-miR-1248, hsa-miR-1273h-5p, hsa-miR-142-5p, hsa-miR-149-3p, hsa-miR-17-5p, hsa-miR-186-5p, hsa-miR-194-3p, hsa-miR-20a-5p, hsa-miR-20b-5p, hsa-miR-24-3p, hsa-miR-30b-3p, hsa-miR-30c-1-3p, hsa-miR-30c-2-3p, hsa-miR-3121-3p, hsa-miR-3122, hsa-miR-328-5p, hsa-miR-330-3p, hsa-miR-3609, hsa-miR-3689a-3p, hsa-miR-3689b-3p, hsa-miR-3689c,
hsa-miR-383-3p, hsa-miR-3913-5p, hsa-miR-4276, hsa-miR-4284, hsa-miR-4505, hsa-miR-450a-1-3p, hsa-miR-4691-5p, hsa-miR-4723-5p, hsa-miR-4728-5p, hsa-miR-4731-5p, hsa-miR-4743-5p, hsa-miR-4796-3p, hsa-miR-485-5p, hsa-miR-519a-3p, hsa-miR-519b-3p, hsa-miR-519c-3p, hsa-miR-519d-3p, hsa-miR-526b-3p, hsa-miR-548ah-5p, hsa-miR-5583-3p, hsa-miR-5590-3p, hsa-miR-564, hsa-miR-5693, hsa-miR-5698, hsa-miR-5787,
hsa-miR-637, hsa-miR-6513-5p, hsa-miR-6768-5p, hsa-miR-6779-5p, hsa-miR-6780a-5p, hsa-miR-6785-5p, hsa-miR-6788-5p, hsa-miR-6792-3p, hsa-miR-6795-5p, hsa-miR-6799-5p, hsa-miR-6844, hsa-miR-6870-5p, hsa-miR-6883-5p, hsa-miR-6884-5p, hsa-miR-6885-5p, hsa-miR-6887-5p, hsa-miR-7106-5p, hsa-miR-7109-5p, hsa-miR-7111-5p, hsa-miR-7977, hsa-miR-887-5p, hsa-miR-93-5p
